endoplasmic reticulum membrane (GO:0005789)
Mus musculus, miEAA, GO Annotations indirect mature

microRNAs (364):
mmu-let-7b-5p mmu-let-7e-5p mmu-miR-103-3p mmu-miR-105 mmu-miR-107-3p mmu-miR-10a-5p mmu-miR-10b-5p mmu-miR-1187 mmu-miR-1188-5p mmu-miR-1190 mmu-miR-1192 mmu-miR-1193-3p mmu-miR-1194 mmu-miR-1195 mmu-miR-1198-5p mmu-miR-1199-5p mmu-miR-122-5p mmu-miR-124-3p mmu-miR-125a-3p mmu-miR-1264-3p mmu-miR-126a-5p mmu-miR-128-3p mmu-miR-129-1-3p mmu-miR-129-2-3p mmu-miR-129-5p
mmu-miR-1298-5p mmu-miR-132-3p mmu-miR-135a-5p mmu-miR-135b-5p mmu-miR-136-5p mmu-miR-139-5p mmu-miR-142a-3p mmu-miR-143-3p mmu-miR-146a-3p mmu-miR-146a-5p mmu-miR-146b-5p mmu-miR-149-5p mmu-miR-150-5p mmu-miR-153-3p mmu-miR-155-3p mmu-miR-155-5p mmu-miR-15a-5p mmu-miR-15b-5p mmu-miR-16-5p mmu-miR-17-5p mmu-miR-181a-5p mmu-miR-181b-5p mmu-miR-181c-5p mmu-miR-181d-5p mmu-miR-182-3p
mmu-miR-1839-3p mmu-miR-1839-5p mmu-miR-1843a-5p mmu-miR-1843b-5p mmu-miR-185-5p mmu-miR-186-5p mmu-miR-188-5p mmu-miR-1892 mmu-miR-1894-3p mmu-miR-1894-5p mmu-miR-1896 mmu-miR-1897-3p mmu-miR-1903 mmu-miR-1904 mmu-miR-1906 mmu-miR-1907 mmu-miR-190a-5p mmu-miR-190b-5p mmu-miR-1912-3p mmu-miR-192-5p mmu-miR-1927 mmu-miR-1931 mmu-miR-1933-3p mmu-miR-194-5p mmu-miR-1953
mmu-miR-1955-5p mmu-miR-1958 mmu-miR-195a-5p mmu-miR-1960 mmu-miR-1964-5p mmu-miR-1967 mmu-miR-1970 mmu-miR-1971 mmu-miR-1981-5p mmu-miR-1983 mmu-miR-199a-5p mmu-miR-19a-3p mmu-miR-19b-3p mmu-miR-1b-5p mmu-miR-201-5p mmu-miR-204-5p mmu-miR-205-5p mmu-miR-207 mmu-miR-208a-5p mmu-miR-210-3p mmu-miR-212-3p mmu-miR-212-5p mmu-miR-2139 mmu-miR-215-5p mmu-miR-216a-5p
mmu-miR-216b-5p mmu-miR-217-5p mmu-miR-218-5p mmu-miR-223-3p mmu-miR-224-5p mmu-miR-23a-3p mmu-miR-24-3p mmu-miR-26a-5p mmu-miR-26b-5p mmu-miR-27a-3p mmu-miR-27b-3p mmu-miR-290a-5p mmu-miR-291a-3p mmu-miR-292a-5p mmu-miR-294-3p mmu-miR-295-3p mmu-miR-297a-5p mmu-miR-297b-3p mmu-miR-297b-5p mmu-miR-297c-5p mmu-miR-298-5p mmu-miR-299a-3p mmu-miR-29a-3p mmu-miR-29b-3p mmu-miR-29c-3p
mmu-miR-301b-3p mmu-miR-302a-3p mmu-miR-302b-3p mmu-miR-302d-3p mmu-miR-3058-5p mmu-miR-3059-5p mmu-miR-3062-5p mmu-miR-3063-3p mmu-miR-3064-5p mmu-miR-3065-5p mmu-miR-3066-5p mmu-miR-3071-5p mmu-miR-3074-2-3p mmu-miR-3074-5p mmu-miR-3076-3p mmu-miR-3077-3p mmu-miR-3078-5p mmu-miR-3081-3p mmu-miR-3082-5p mmu-miR-3083-5p mmu-miR-3085-3p mmu-miR-3086-3p mmu-miR-3087-3p mmu-miR-3089-5p mmu-miR-3094-5p
mmu-miR-3097-3p mmu-miR-3097-5p mmu-miR-3098-3p mmu-miR-30a-5p mmu-miR-30b-5p mmu-miR-30c-5p mmu-miR-30d-5p mmu-miR-30e-5p mmu-miR-3100-5p mmu-miR-3102-3p mmu-miR-3102-5p mmu-miR-3103-3p mmu-miR-3104-3p mmu-miR-3105-3p mmu-miR-3106-5p mmu-miR-3108-5p mmu-miR-3110-5p mmu-miR-3113-5p mmu-miR-322-5p mmu-miR-323-5p mmu-miR-324-3p mmu-miR-324-5p mmu-miR-326-3p mmu-miR-329-3p mmu-miR-330-5p
mmu-miR-335-3p mmu-miR-335-5p mmu-miR-339-5p mmu-miR-340-3p mmu-miR-340-5p mmu-miR-342-3p mmu-miR-343 mmu-miR-344d-3p mmu-miR-344e-3p mmu-miR-3470a mmu-miR-3470b mmu-miR-3471 mmu-miR-3473a mmu-miR-3473b mmu-miR-3473c mmu-miR-3473d mmu-miR-3474 mmu-miR-3475-3p mmu-miR-34a-3p mmu-miR-34a-5p mmu-miR-34b-3p mmu-miR-34b-5p mmu-miR-34c-5p mmu-miR-3569-3p mmu-miR-3572-3p
mmu-miR-362-3p mmu-miR-362-5p mmu-miR-363-5p mmu-miR-369-3p mmu-miR-374b-5p mmu-miR-374c-5p mmu-miR-375-3p mmu-miR-376c-3p mmu-miR-377-3p mmu-miR-380-3p mmu-miR-380-5p mmu-miR-381-3p mmu-miR-382-5p mmu-miR-384-3p mmu-miR-384-5p mmu-miR-3961 mmu-miR-3964 mmu-miR-3971 mmu-miR-410-3p mmu-miR-412-3p mmu-miR-421-3p mmu-miR-423-3p mmu-miR-425-5p mmu-miR-429-3p mmu-miR-448-3p
mmu-miR-449a-5p mmu-miR-450b-3p mmu-miR-450b-5p mmu-miR-451a mmu-miR-452-3p mmu-miR-455-5p mmu-miR-466a-3p mmu-miR-466a-5p mmu-miR-466b-3p mmu-miR-466c-3p mmu-miR-466d-3p mmu-miR-466d-5p mmu-miR-466e-3p mmu-miR-466e-5p mmu-miR-466f mmu-miR-466f-3p mmu-miR-466f-5p mmu-miR-466h-5p mmu-miR-466i-3p mmu-miR-466i-5p mmu-miR-466j mmu-miR-466k mmu-miR-466l-3p mmu-miR-466l-5p mmu-miR-466m-3p
mmu-miR-466m-5p mmu-miR-466n-3p mmu-miR-466n-5p mmu-miR-466o-3p mmu-miR-466p-3p mmu-miR-466p-5p mmu-miR-466q mmu-miR-467a-5p mmu-miR-467f mmu-miR-467g mmu-miR-491-5p mmu-miR-493-3p mmu-miR-494-3p mmu-miR-495-3p mmu-miR-496a-3p mmu-miR-497a-5p mmu-miR-499-3p mmu-miR-500-3p mmu-miR-501-3p mmu-miR-501-5p mmu-miR-503-5p mmu-miR-504-5p mmu-miR-505-3p mmu-miR-509-5p mmu-miR-5098
mmu-miR-5099 mmu-miR-5101 mmu-miR-5104 mmu-miR-511-3p mmu-miR-511-5p mmu-miR-5110 mmu-miR-5113 mmu-miR-5114 mmu-miR-5119 mmu-miR-5123 mmu-miR-5125 mmu-miR-5127 mmu-miR-5129-5p mmu-miR-5133 mmu-miR-5135 mmu-miR-532-3p mmu-miR-532-5p mmu-miR-539-3p mmu-miR-539-5p mmu-miR-541-5p mmu-miR-546 mmu-miR-582-5p mmu-miR-590-3p mmu-miR-592-5p mmu-miR-599
mmu-miR-654-3p mmu-miR-664-3p mmu-miR-665-3p mmu-miR-666-3p mmu-miR-668-3p mmu-miR-669a-3-3p mmu-miR-669a-3p mmu-miR-669a-5p mmu-miR-669f-3p mmu-miR-669f-5p mmu-miR-669h-3p mmu-miR-669k-3p mmu-miR-669l-5p mmu-miR-669m-3p mmu-miR-669m-5p mmu-miR-669n mmu-miR-669o-3p mmu-miR-669p-5p mmu-miR-673-3p mmu-miR-673-5p mmu-miR-674-5p mmu-miR-675-3p mmu-miR-677-5p mmu-miR-682 mmu-miR-683
mmu-miR-684 mmu-miR-687 mmu-miR-691 mmu-miR-692 mmu-miR-693-3p mmu-miR-693-5p mmu-miR-694 mmu-miR-696 mmu-miR-697 mmu-miR-698-3p mmu-miR-704 mmu-miR-706 mmu-miR-709 mmu-miR-717 mmu-miR-741-3p mmu-miR-742-3p mmu-miR-743a-3p mmu-miR-743b-3p mmu-miR-758-3p mmu-miR-759 mmu-miR-760-5p mmu-miR-763 mmu-miR-764-3p mmu-miR-764-5p mmu-miR-770-5p
mmu-miR-7a-5p mmu-miR-7b-5p mmu-miR-804 mmu-miR-871-5p mmu-miR-873a-5p mmu-miR-875-3p mmu-miR-876-5p mmu-miR-877-5p mmu-miR-882 mmu-miR-883a-3p mmu-miR-883b-3p mmu-miR-883b-5p mmu-miR-9-5p mmu-miR-96-5p
